negative regulation of endodermal cell fate specification
Xenopus laevis, Gene Ontology annotations

Any process that restricts, stops or prevents a cell from specifying into an endoderm cell.

Identifier: GO:0042664
Synonyms: down regulation of endodermal cell fate specification; down-regulation of endodermal cell fate specification; downregulation of endodermal cell fate specification; negative regulation of endoderm cell fate specification; suppression of endoderm cell fate; suppression of endodermal cell fate
Parent terms: is a negative regulation of cell fate specification; is a regulation of endodermal cell fate specification; is a negative regulation of endodermal cell differentiation
Regulates: negatively regulates endodermal cell fate specification
Aspect: biological process
Evidence codes: IMP mutant phenotype

Genes annotated directly (1):
- foxi1.L (forkhead box I1 L homeolog): acts upstream of or within, IMP PMID:15901660
